decreased spatial extent of double-strand break processing
Schizosaccharomyces pombe, PomBase single-locus phenotype annotations

A cellular process phenotype observed in the vegetative growth phase of the life cycle in which double-strand break processing extends for a shorter distance from the breaks site than normal. Double-strand break processing is the 5' to 3' exonucleolytic resection of the DNA at the site of the break to form a 3' single-strand DNA overhang.

Identifier: FYPO:0005786
Synonyms: decreased spatial extent of double-strand break processing during vegetative growth; decreased spatial extent of double-strand break resection; decreased spatial extent of DSB processing; reduced spatial extent of double-strand break processing
Parent terms: is a abnormal double-strand break processing

Genes whose perturbation gives this phenotype (3):
- cdc24 (DNA replication protein Cdc24): cdc24-ts (amino_acid_mutation, Not assayed or wild type, quantitative PCR) PMID:27729451
- dna2 (DNA replication endonuclease-helicase Dna2): dna2-L1097S (amino_acid_mutation, Not assayed or wild type, quantitative PCR) PMID:27729451
- exo1 (exonuclease I Exo1): exo1delta (deletion, quantitative PCR) PMID:27729451; exo1delta (deletion, quantitative PCR) PMID:21931565
